post-transcriptional tethering of RNA polymerase II gene DNA at nuclear periphery
Bos taurus, Gene Ontology annotations

The chromosome organization process in which the DNA sequence containing a gene transcribed by RNA polymerase II is maintained in a specific location at the nuclear periphery even after transcription has been repressed.

Identifier: GO:0000973
Synonyms: posttranscriptional tethering of RNA polymerase II gene DNA at nuclear periphery
Parent terms: is a transcription-dependent tethering of RNA polymerase II gene DNA at nuclear periphery
Aspect: biological process
Evidence codes: IBA biological aspect of ancestor

Genes annotated directly: involved in, IBA (4):
NUP107, NUP160, NUP98, PCID2
